Organism: Macaca mulatta
Source: Gene Ontology annotations
Aspect: cellular component
Evidence codes: IBA biological aspect of ancestor; IEA electronic annotation

Genes annotated directly (3):
- SEC61A1: part of, IBA; IEA
- SEC61B: part of, IBA; IEA
- SEC61G: part of, IEA

GO term: Sec61 translocon complex
A translocon complex that contains a core heterotrimer of conserved alpha, beta and gamma subunits, and may contain additional proteins (translocon-associated proteins or TRAPs); in budding yeast the core proteins are Sec61p, Sbh1p, and Sss1p. The Sec61 translocon complex functions in cotranslational and posttranslational translocation events.
Identifier: GO:0005784
Parent terms: is a translocon complex
